Organism: Sus scrofa
Source: Gene Ontology annotations
Aspect: molecular function
Evidence codes: IBA biological aspect of ancestor; IEA electronic annotation

Genes annotated directly (6):
- DKK1 (dickkopf WNT signaling pathway inhibitor 1): enables, IBA; IEA
- ASIP (agouti signaling protein): enables, IEA
- WFIKKN1 (WAP, follistatin/kazal, immunoglobulin, kunitz and netrin domain containing 1): enables, IBA; IEA
- LRPAP1: enables, IEA; IBA
- AGRP (agouti related neuropeptide): enables, IEA
- WFIKKN2 (WAP, follistatin/kazal, immunoglobulin, kunitz and netrin domain containing 2): enables, IBA; IEA

Genes annotated directly: enables, IBA (4):
- DKK2 (dickkopf WNT signaling pathway inhibitor 2)
- DKK3 (dickkopf WNT signaling pathway inhibitor 3)
- DKK4 (dickkopf WNT signaling pathway inhibitor 4)
- DKKL1 (dickkopf like acrosomal protein 1)

Further genes annotated to more specific terms (1):
- IL1RN

GO term: receptor antagonist activity
The activity of a gene product that interacts with a receptor to decrease the ability of the receptor agonist to bind and activate the receptor.
Identifier: GO:0048019
Parent terms: is a signaling receptor inhibitor activity
Child terms with annotated genes: interleukin-1 receptor antagonist activity (1)
